# Autosomal recessive Charcot-Marie-Tooth disease type 2X

Organism: Homo sapiens
Source: Orphanet rare diseases and associated genes

A rare autosomal recessive axonal hereditary motor and sensory neuropathy characterized by childhood to adult onset of slowly progressive, sometimes asymmetric distal muscle weakness and atrophy, as well as sensory impairment, predominantly of the lower limbs. Additional common features include pes cavus, kyphoscoliosis, ankle contractures, tremor, or urogenital dysfunction. Fasciculations and proximal involvement may be seen in some cases. Patients usually remain ambulatory.

Associated genes (1):
- SPG11 (SPG11 vesicle trafficking associated, spatacsin): disease-causing germline mutation(s), PMID:26556829

Identifier: ORPHA:466775
Parent terms: is a Autosomal recessive axonal hereditary motor and sensory neuropathy
